Organism: Gallus gallus
Source: miRDB v6.0
Method: targets predicted by MirTarget, scored from 50 to 100; a score above 80 is most likely real

Predicted targets, score 80 to 90 (188):
AADACL4B, ACBD3, ADAM12, AFF1, AGO4, AKIRIN2, ANKIB1, APCDD1, AR, ARHGAP1, ARID4B, ASXL2, ATE1, ATRN, BDP1, CACUL1, CCDC6, CD2AP, CHMP2A, CLCN3, CLIC2, CMPK1, CNOT6, CNOT7, CNTNAP4,
CREB5, CREM, DAAM1, DAB2, DCP2, DGKE, DLC1, DLG5, DYNC1LI2, EAF2, EBF3, ELK3, EOGT, ERBIN, EXT2, FAM174B, FBXO28, FOXO1, FRZB, FUT9, FZD6, GALNT12, GMFB, GPAM, GPD1L,
GPHRB, GPR12, GPR27, GRIN2A, HBP1, HDAC11, HDAC7, HDHD5L, HHIP, HHLA2, HIVEP2, HMBS, HOOK3, HOXA1, HS3ST4, HS3ST5, HSPA12A, IGSF3, KCNS2, KIF13A, KLF13, KLHL11, KLHL17, KMT5B, L3MBTL3,
LMF1, LMLN, LOC101752260, LOC428824, LOC769510, LRRC57, MAP3K9, MARK3, MB21D2, MCTP1, MIDEAS, MTUS1, MYO9B, MYT1, NAA50, NABP1, NAT8L, NAV2, NCKAP5, NFASC, NOX4, NPTN, NPY5R, NRCAM, OSBPL10,
OTUD4, PCGF5, PCGF6, PCNX1, PDPR, PGM2L1, PHF12, PHF14, PHF20, PHF3, PLCH2, PPIF, PPIL4, PRDM16, PRR14L, PSMA3, PURG, PXK, RAB12, RAB14, RAB22A, RALBP1, RASEF, RASGRF2, RASSF3,
RBBP8, RELCH, RFXAP, RNPEPL1, RPS6KA5, RTN1, RUFY2, RXFP1, SALL3, SBNO1, SCAPER, SCML4, SCNN1D, SELENOO, SEPTIN6, SFT2D2, SH3BP5, SIX5, SLC15A1, SLC1A2, SLC30A10, SLC47A1, SMOC1, SNAP47, SNPH,
STAM, STC1, STIL, STIM2, STON2, SYT14, TAF5L, TBXAS1, TENM1, TESK2, TFCP2L1, TGFBRAP1, THSD7A, TLN2, TNPO1, TNRC6C, TRIM2, TUBB2A, UBE2D2, UBR2, UBXN2B, UHRF1BP1L, UHRF2, ULK1, VEGFRKDRL,
VPS37A, VPS37B, WBP2NL, WDR47, XKR6, XYLT1, ZBTB20, ZBTB7C, ZFYVE26, ZMAT3, ZNF367, ZNF804B, ZNF839

Predicted targets, score 90 to 100 (163):
KBTBD8, BMPR2, DGKQ, JADE2, SMOC2, NBEAL1, SOS2, CPEB3, PHAF1, CCNY, PAN3, UBL3, SYT11, HCFC2, CSMD1, CDKL5, UVRAG, SYBU, VIPR1, UBXN2A, ITPR1, CADM2, NOM1, LDLRAD4, COBLL1,
LRIG1, NT5C1A, PPARG, MBNL1, HOXB1, CCDC126, SCUBE3, ULK2, MFAP3L, GRTP1, PTPRG, CLOCK, EPC2, ATL1, RNF38, LOC421792, SLMAP, KLF7, MBNL3, PIK3CB, SLAIN1, ATVR1, USP6, RASGEF1C, RNF26,
SAR1B, G3BP2, ACSL1, RUNX3, KATNBL1, PIK3R3, ITGA4, TMEM168, TBC1D8, PRKAA2, TTYH3, DLL1, ADAMTS20, SH3D19, PDCD1LG2, LMTK2, LRCH2, LPIN2, ZFP91, GPR137C, SH3GLB2, SKIDA1, ZBTB18, SLC6A6, LCLAT1,
CEP170, RAB33B, SNX2, LONRF3, PDP1, DDX6, MAT2B, ZEB2, VGLL4, TSHZ1, DENND10, LRP8, MET, RPS6KA2, ARHGAP12, ATP12A, CHST1, ACAA1, LONRF1, ENTPD2L, TGFBR1, ST18, SOCS5, TLCD3A, CPA6,
MAML1, TBL1XR1, HPRT1, SLC44A1, MDM4, BMT2, DNAL1, C1orf53, AGO1, SMARCD2, ZHX3, STK17B, CEP55, RASSF2, ABHD3, CPEB1, ABRAXAS2, SPOCK1, RRAGD, SMURF2, DNM3, IRF1, CHIC1, CPAMD8, MEMO1,
TBX22, SRPK2, ZFYVE9, SBF2, PODXL2, CLCN5, WDFY3, MCF2, ATG16L2, FBXO48, ANO5, ERP44, WDR20, RGL1, MFSD6, DNAJB6, FOXRED2, GAS7, RFX7, UBE2D1, INSIG1, NOL4, RBM25, EPS15, APPL1,
MYBL1, DDHD2, PM20D1, ARAP2, TMEM170B, USP33, SLC25A24, BTG1, EGLN3, RNF216, LNPEP, GAREM1, NRK

Transcript models since retired from RefSeq, score 80 or more (182):
XM_015284942, XM_015282121, XM_015284849, XM_415120, XM_015288854, XM_015289356, XM_015281230, XM_015289564, XM_015293019, XM_004945538, XM_004949394, XM_004935338, XM_015290131, XM_004939091, XM_015293039, XM_015297051, XM_015283970, XM_015296268, XM_015278755, XM_015284135, XM_004937931, XM_015296272, XM_015293027, XM_015283859, XM_015296440,
XM_015275131, XM_015298628, XM_015281142, XM_015276909, XM_015283857, XM_015284848, XM_015302302, XM_015285289, XM_015285272, XM_015276892, XM_015276891, XM_015290373, XM_015299096, XM_015293034, XM_015287238, XM_015293022, XM_015293025, XM_015289935, XM_015276888, XM_015285386, XM_015284974, XM_015273066, XM_015292024, XM_015286383, XM_015287341,
XM_015293023, XM_015285719, XM_015278532, XM_015293032, XM_015276890, XM_004941098, XM_015278533, XM_015282608, XM_015282931, XM_004935478, XM_015293036, XM_420549, XM_015285288, XM_015296273, XM_015298004, XM_015284136, XM_015284850, XM_422601, XM_015293018, XM_015296438, XM_015293020, XM_015276910, XM_015294532, XM_015296441, XM_015280480,
XM_015284847, XM_015293258, XM_015293033, XM_015283465, XM_015291427, XM_015293035, XM_015285685, XM_015293030, XM_015284975, XM_015293097, XM_015278762, XM_004943633, XM_015282118, XM_015290134, XM_015293038, XM_015283860, XM_015289948, XM_004940455, XM_015281140, XM_015284133, XM_015294779, XM_015276908, XM_015278246, XM_015283854, XM_015283975,
XM_004941591, XM_015297420, XM_015291367, XM_015283977, XM_004946741, XM_015294536, XM_015278247, XM_015297052, XM_004936967, XM_015297054, XM_015275613, XM_015278741, XM_015283967, XM_015289023, XM_015281320, XM_015293057, XM_015293090, XM_015278245, XM_015287240, XM_015293028, XM_015278701, XM_015282737, XM_015295220, XM_015284851, XM_015292931,
XM_015278249, XM_015276780, XM_015292933, XM_015289027, XM_015278750, XM_015288839, XM_015282378, XM_416334, XM_414420, XM_015283972, XM_003642123, XM_015278254, XM_015284132, XM_015283973, XM_015293037, XM_015291426, XM_015283974, XM_015286890, XM_015296276, XM_015276893, XM_015289358, XM_015289467, XM_015293026, XM_015296442, XM_015283971,
XM_015278255, XM_015282122, XM_015284853, XM_015273064, XM_015275614, XM_015295215, XM_015286384, XM_015278744, XM_015278664, XM_015287771, XM_015277475, XM_015294493, XM_015284606, XM_015288398, XM_015280040, XM_015290132, XM_015283976, XM_015289934, XM_015276666, XM_015290133, XM_015278248, XM_015289608, XM_015282932, XM_015276889, XM_015290127,
XM_004949389, XM_015284134, XM_015285164, XM_015278253, XM_015292626, XM_015292936, XM_003641125

microRNA: gga-miR-130a-3p
